Disease: GM2 gangliosidosis, AB variant
Species: Homo sapiens
Database: Orphanet rare diseases and associated genes
Description: GM2 gangliosidosis, AB variant is an extremely rare, severe genetic disorder characterized by progressive neurological decline due to ganglioside activator deficiency.
Identifier: ORPHA:309246
Parent terms: is a GM2 gangliosidosis

Associated genes (1):
- GM2A (ganglioside GM2 activator): disease-causing germline mutation(s), PMID:8900233
